microRNA set: junctional sarcoplasmic reticulum membrane (GO:0014701)
Species: Mus musculus
Database: miEAA, GO Annotations indirect mature

microRNAs (13):
mmu-miR-1912-3p mmu-miR-27a-3p mmu-miR-27b-3p mmu-miR-3065-5p mmu-miR-324-3p mmu-miR-335-3p mmu-miR-340-5p mmu-miR-344d-3p mmu-miR-344e-3p mmu-miR-34b-5p mmu-miR-410-3p mmu-miR-673-5p mmu-miR-9-5p
